RHOG (Homo sapiens): relations recorded in MSigDB transcription factor motif sets

RHOG has its expression controlled by CBFA2T2; CBFA2T3; EBF2; EGR1; EGR2; EGR3; ESRRA; ETV4; GATA4; ITGAL; JUN; KLF12; MAFG; MAZ; MECOM; NFE2; NFE2L1; RUNX1; SMAD1; SP1; SP3; SREBF1; STAT1; TFAP4; TFCP2.
RHOG has its expression controlled by ZBTB14.